Organism: Sus scrofa
Source: Gene Ontology annotations
Aspect: biological process
Evidence codes: IBA biological aspect of ancestor; IEA electronic annotation

Genes annotated directly (4):
- CENPS (centromere protein S): involved in, IBA; IEA
- FANCM (FA complementation group M): involved in, IEA
- MEIOB (meiosis specific with OB-fold): involved in, IBA; IEA
- SHOC1 (shortage in chiasmata 1): involved in, IEA; IBA

Genes annotated directly: involved in, IBA (10):
- HFM1 (helicase for meiosis 1)
- MUS81 (MUS81 structure-specific endonuclease subunit)
- TOP2B (DNA topoisomerase II beta)
- CENPX (centromere protein X)
- SLX4 (SLX4 structure-specific endonuclease subunit)
- EME1 (essential meiotic structure-specific endonuclease 1)
- EME2 (essential meiotic structure-specific endonuclease subunit 2)
- RMI1 (RecQ mediated genome instability 1)
- ANKLE1 (ankyrin repeat and LEM domain containing 1)
- ERCC4 (ERCC excision repair 4, endonuclease catalytic subunit)

GO term: resolution of meiotic recombination intermediates
The cleavage and rejoining of intermediates, such as Holliday junctions, formed during meiotic recombination to produce two intact molecules in which genetic material has been exchanged.
Identifier: GO:0000712
Parent terms: is a meiosis I cell cycle process; part of reciprocal meiotic recombination
